Organism: Danio rerio
Source: Gene Ontology annotations
Aspect: biological process
Evidence codes: IBA biological aspect of ancestor

Genes annotated directly (1):
- pole (polymerase (DNA directed), epsilon): involved in, IBA

GO term: base-excision repair, gap-filling
Repair of the damaged strand by the combined action of an apurinic endouclease that degrades a few bases on the damaged strand and a polymerase that synthesizes a 'patch' in the 5' to 3' direction, using the undamaged strand as a template.
Identifier: GO:0006287
Parent terms: is a DNA metabolic process; part of base-excision repair
